Gene set: PMC10136030__F4
Species: Homo sapiens
Database: Harmonizome dataset PFOCR Pathway Figure Associations 2024
Description: In the nucleus, TERT performs both canonical (elongates telomeric ends) and non-canonical functions (participates in the regulation of gene expression) (Pathway Figure Optical Character Recognition, )
Study: PMC10136030
Link: https://pfocr.wikipathways.org/figures/PMC10136030__F4.html
Set type: pathway
Association: protein-pathway associations extracted from figures in published literature
Measurement: association by literature curation

Genes (8):
ATM, ATR, BAX, BID, CCND1, ENDOG, TERT, XIAP
